Specific Language Impairment
Homo sapiens, Enrichr library GeDiPNet 2023

Set type: genes associated with a disease
Resource: http://gedipnet.bicnirrh.res.in/

Genes (9):
- RBFOX2 (RNA binding fox-1 homolog 2)
- CCDC136 (coiled-coil domain containing 136)
- INIP (INTS3 and NABP interacting protein)
- HLCS (holocarboxylase synthetase)
- NOP9 (NOP9 nucleolar protein)
- FOXP2 (forkhead box P2)
- NFXL1 (nuclear transcription factor, X-box binding like 1)
- TM4SF20 (transmembrane 4 L six family member 20)
- LINC00588 (long independently transcribed non-coding RNA 588)
